GO term: erythrocyte differentiation
Species: Drosophila melanogaster
Database: Gene Ontology annotations
Description: The process in which a myeloid precursor cell acquires specializes features of an erythrocyte.
Identifier: GO:0030218
Synonyms: erythrocyte cell differentiation; erythropoiesis; RBC differentiation; red blood cell differentiation
Parent terms: is a myeloid cell differentiation; part of erythrocyte homeostasis
Aspect: biological process
Evidence codes: IEA electronic annotation

Genes annotated directly (1):
- HisT (Histamine transporter): involved in, IEA
